# X-linked spermatogenic failure 7

Organism: Rattus norvegicus
Source: Rat Genome Database disease ontology annotations
Evidence codes: ISO sequence orthology

A spermatogenic failure characterized by sperm with insufficient individualization, excessive residual cytoplasm, acrosome defects, and abnormalities of the head and flagella, resulting in significantly reduced sperm concentration and progressive motility, that has material basis in hemizygous mutation in the CT55 gene on chromosome Xq26.3.

Genes annotated directly (1):
- Ct55 (cancer/testis antigen 55): ISO from ClinVar; ISO from OMIM

Identifier: DOID:0070598
Synonyms: SPGFX7
Parent terms: is a X-linked recessive disease; is a spermatogenic failure
